# Adipose-L2-hASPC4

Organism: Homo sapiens
Source: Enrichr library Azimuth 2023
Set type: marker genes of a cell type
Resource: https://azimuth.hubmapconsortium.org/

Genes (9):
- CFH (complement factor H)
- CXCL14 (C-X-C motif chemokine ligand 14)
- APOD (apolipoprotein D)
- SLIT2 (slit guidance ligand 2)
- ROBO2 (roundabout guidance receptor 2)
- PAK3 (p21 (RAC1) activated kinase 3)
- ANK2 (ankyrin 2)
- ABCA10 (ATP binding cassette subfamily A member 10)
- KCNIP1 (potassium voltage-gated channel interacting protein 1)
